Organism: Homo sapiens
Source: ChEA3, GTEx co-expression library
Content: the 300 genes whose expression follows the factor's most closely across GTEx samples

Co-expressed genes (300):
PCAT1 APH1A PRKD2 MCM9 SOBP PTBP1 RPLP2 ELF1 RACK1 APRT BTG1 LARGE2 RPL29 RUSC2 PNMA1 RPL18A TEN1 MAP3K1 KIFBP H2AZ2 TSPAN14 NOP53 TRADD SH2D3A RPS12
RPS28 RPL28 RPS9 RPS19 DNAJC18 PRKCH ZNF217 EEF1G RPL18 PTBP3 FBXL8 DENND5B RPL11 MBD2 SPINT1-AS1 NKIRAS1 RPL8 MOCS2 BMERB1 RAB9B RTL6 TMEM179B TUT7 SPIRE1 RPS5
ERCC5 RPS14 IKBKB DNAAF9 MPP2 ALDH16A1 CAMTA1 MTMR9 RPL12 HABP4 GRHL2 RPL19 C3orf18 ZNF25 FAM161B VAMP8 RPLP0 LINS1 DIP2C NLGN1 CASP2 PPP1R3F LINC00882 CD99L2 TTBK2
SKP1 TRAF3IP2 SGCB TNFRSF10A ZNF700 ASB1 GTF3C2 ZNF800 ARHGEF19 IRF3 RABEP2 FAM168B RPS2 SYTL1 AKAP6 SLC35H1 SNHG29 ARHGEF5 CCDC92 RNPEP DNM1L PIM3 RPRD1A CBX1 MGAT1
AKTIP RPL27A THADA CDS2 AMIGO1 ELK4 ADPGK NACC2 RREB1 NGRN CDC42BPA RPS15A RPS6KL1 PIGL RNF135 ARL3 KDF1 TP53 NALCN EFNA4 D2HGDH RAD9A SLC12A9-AS1 IFT38 LNP1
EDARADD QARS OTUD6B-AS1 ST3GAL3 ATF6B UBE2V2 RPL10A ANKHD1 GET1 KIAA0408 LTBR C3orf70 RIPK1 RNF14 RPS18 HDGFL3 OS9 APBB1 RPS15 SP3 TRIM23 AKAP17A TTC7B PELI3 SLC10A7
OR2A7 CLIP3 SINHCAF LSM8 PIN1 ADAM15 SLC45A1 CTNND1 NEK8 HNRNPD DNAJC17 CALM2 LRP5L SELENOW RPL36 TTLL7 PRRG2 KLF3 ARRDC1 EID2B ZNF428 CSRNP2 MYEF2 MRFAP1 GTPBP3
DCTN1 PGLS DHX15 AP5Z1 MKKS AP4S1 RPL7A ADAT3 MAGEH1 DYNC1I1 SPG11 DMWD EPHB4 WDR55 MARK1 PGAP3 SP1 FAM111A GRIK5 F11R LRIG3 ELMO3 PSD4 SDR42E1 VAPB
CD44 SPRYD7 TSTD1 DACT3 SERP2 VMAC FBL TRIM37 ATP7A MVB12A DZIP1 ADAT2 RPL35 ZNF317 SLC35F2 PRNP MORF4L1 PPP3CB CDK3 SMARCD3 REEP1 PAIP2 FAM168A TTLL11 CD99P1
TTC1 KIF1B ZNF853 KIFAP3 PFN2 AKIP1 PPP1R9A PPP4R3A CBX7 RTL8C WDFY2 PML TARS3 SNAPC5 RCC2 TMEM238 RPS6KB2 TMED3 EIF3D YTHDF2 TMEM240 QTRT2 MAP6 RBM3 TET2
MDM4 RPS10 AMMECR1 EVI5L ERP29 RPL30 CEP97 DYNLL2 NCK1 C1orf216 POLM ZDHHC5 CNOT6L OVOL2 KLC2 RPL14 LRATD2 SCRG1 LPIN3 ABHD14B APEX2 RPL10 SNHG33 RPLP1 TCEA2
SLC35F6 PLEKHA3 MEGF8 GALNT17 FAXC MATN1-AS1 CLN3 CGRRF1 ZSCAN25 KATNAL1 PAFAH1B1 BRMS1L MAPRE2 ZBTB47 PCYT1B AMZ2P1 MOAP1 ANK2 FRS3 IGIP FAM110A ADRB2 GPBP1L1 SYT11 IRX2

Transcription factor: POU5F1B (POU class 5 homeobox 1B)
